Organism: Homo sapiens
Source: Enrichr library Rare Diseases AutoRIF Gene Lists
Set type: genes associated with a disease
Resource: https://amp.pharm.mssm.edu/geneshot/

Genes (13):
ADRB1, ADRB2, APOE, AQP7, DMD, GK, HBA1, IL1RAPL1, LUM, NR0B1, POMC, TG, TLR4

Gene set: Hyperglycerolemia
